peptidyl-serine autophosphorylation
Mus musculus, miEAA, miRPathDB GO Biological process mature

microRNAs (1):
mmu-miR-33-5p
